Gene list: lateral ventricle
Species: Homo sapiens
Database: Harmonizome dataset TISSUES Curated Tissue Protein Expression Evidence Scores
Description: An internal cavity in each cerebral hemisphere that consists of a central body and three cornua including an anterior one curving forward and outward, a posterior one curving backward, and an inferior one curving downward. (BRENDA Tissue and Enzyme Source Ontology, BTO_0000879)
Set type: tissue
Association: protein-tissue associations by integrating evidence from manual literature curation
Measurement: association by literature curation

Genes (47):
A1BG, AFM, AHSG, APLP1, APOC3, APOD, APOE, APOH, APP, BCAN, C4A, C4B, CD14, CFH, CFI, CHGA, CLU, CP, CST3, CX3CL1, DAG1, DKK3, F2, HP, HPX,
IGF2, IGFBP2, IGFBP3, IGFBP6, IGHA1, KNG1, LRG1, OGN, ORM1, ORM2, PCSK1N, PTGDS, SERPINA1, SERPINA7, SERPINC1, SERPINF1, SERPING1, SEZ6L2, SPARCL1, TF, TNR, TTR
